Mouse Motor Cortex-cluster-Pvalb+ Reln+ GABAergic Neuron
Mus musculus, Enrichr library Azimuth 2023

Set type: marker genes of a cell type
Resource: https://azimuth.hubmapconsortium.org/

Genes (9):
- Cntn5 (contactin 5)
- Il1rapl2 (interleukin 1 receptor accessory protein-like 2)
- Reln (reelin)
- Erbb4 (erb-b2 receptor tyrosine kinase 4)
- Nlgn1 (neuroligin 1)
- Clstn2 (calsyntenin 2)
- Sox5 (SRY (sex determining region Y)-box 5)
- Gm46102 (predicted gene, 46102)
- Pvalb (parvalbumin)
